Phenotype: male germ-line stem cell population maintenance
Species: Danio rerio
Database: ZFIN single-gene phenotypes, by affected structure or process
Description: The process by which an organism or tissue maintains a population of male germ-line stem cells.
Identifier: GO:0036098
Parent terms: is a germ-line stem cell population maintenance
Aspect: biological process

Genes whose perturbation gives this phenotype (1):
- adad1 (adenosine deaminase domain containing 1 (testis-specific)): (disrupted) adad1<sa14397/sa14397> ZDB-PUB-230810-53
